GO term: delta(3)-delta(2)-enoyl-CoA isomerase activity
Species: Macaca mulatta
Database: Gene Ontology annotations
Description: Catalysis of the reactions: a (3Z)-enoyl-CoA = a 4-saturated (2E)-enoyl-CoA or a (3E)-enoyl-CoA = a 4-saturated (2E)-enoyl-CoA.
Identifier: GO:0004165
Synonyms: delta3-cis-delta2-trans-enoyl-CoA isomerase; delta3-delta2 enoyl-CoA isomerase activity
Parent terms: is a intramolecular oxidoreductase activity, transposing C=C bonds
Aspect: molecular function
Evidence codes: IBA biological aspect of ancestor; IEA electronic annotation

Genes annotated directly (4):
- EHHADH (enoyl-CoA hydratase and 3-hydroxyacyl CoA dehydrogenase): enables, IEA
- ECHS1 (enoyl-CoA hydratase, short chain 1): enables, IEA
- ECI2 (enoyl-CoA delta isomerase 2): enables, IBA; IEA
- ECI1 (enoyl-CoA delta isomerase 1): enables, IEA; IBA
